Organism: Mus musculus
Source: miEAA, TransmiR Transcription factors precursor

microRNAs (293):
mmu-mir-7237, mmu-mir-12188, mmu-mir-345, mmu-mir-5624, mmu-mir-1843a, mmu-mir-6910, mmu-mir-7663, mmu-mir-3535, mmu-mir-7011, mmu-mir-6940, mmu-mir-7073, mmu-mir-7026, mmu-mir-7019, mmu-mir-1903, mmu-mir-3113, mmu-mir-1192, mmu-mir-6900, mmu-mir-3057, mmu-mir-28a, mmu-mir-5621, mmu-mir-5135, mmu-mir-7079, mmu-mir-7082, mmu-mir-12187, mmu-mir-3473c,
mmu-mir-16-1, mmu-mir-148a, mmu-mir-1927, mmu-mir-6907, mmu-mir-7116, mmu-mir-3098, mmu-mir-1190, mmu-mir-23b, mmu-mir-207, mmu-mir-7670, mmu-mir-12193, mmu-mir-3094, mmu-mir-320, mmu-mir-491, mmu-mir-3968, mmu-mir-7666, mmu-mir-3075, mmu-mir-1981, mmu-mir-1960, mmu-mir-7068, mmu-mir-7227, mmu-mir-6930, mmu-mir-29b-2, mmu-mir-6995, mmu-let-7f-2,
mmu-mir-33, mmu-mir-219c, mmu-mir-6988, mmu-mir-101c, mmu-mir-7059, mmu-mir-7042, mmu-mir-3473g, mmu-mir-27b, mmu-mir-7087, mmu-mir-8114, mmu-mir-30c-1, mmu-mir-6539, mmu-mir-7657, mmu-mir-3069, mmu-mir-6904, mmu-mir-3572, mmu-mir-6971, mmu-mir-7664, mmu-mir-151, mmu-mir-1942, mmu-mir-693, mmu-mir-339, mmu-mir-8112, mmu-mir-6371, mmu-mir-26a-2,
mmu-mir-194-2, mmu-mir-6964, mmu-mir-3105, mmu-mir-8116, mmu-mir-29c, mmu-mir-709, mmu-mir-7001, mmu-mir-7052, mmu-mir-6715, mmu-mir-7024, mmu-mir-1902, mmu-mir-21a, mmu-mir-3473e, mmu-mir-6922, mmu-mir-6374, mmu-mir-17, mmu-mir-6960, mmu-mir-7051, mmu-mir-7077, mmu-mir-6909, mmu-mir-6899, mmu-mir-12178, mmu-mir-7009, mmu-mir-1938, mmu-mir-9769,
mmu-mir-1948, mmu-mir-30e, mmu-mir-3067, mmu-mir-5620, mmu-mir-3064, mmu-mir-331, mmu-mir-6418, mmu-mir-677, mmu-mir-3569, mmu-mir-6236, mmu-mir-8107, mmu-mir-3060, mmu-mir-5618, mmu-mir-6769b, mmu-mir-6990, mmu-mir-1894, mmu-mir-1956, mmu-mir-7020, mmu-mir-719, mmu-let-7c-2, mmu-mir-6972, mmu-mir-6962, mmu-mir-6911, mmu-mir-7682, mmu-let-7g,
mmu-mir-12196, mmu-mir-7071, mmu-mir-7069, mmu-mir-6994, mmu-mir-6353, mmu-mir-6925, mmu-mir-7115, mmu-mir-15a, mmu-mir-7046, mmu-mir-6400, mmu-mir-546, mmu-mir-7036b, mmu-mir-6935, mmu-mir-93, mmu-mir-6908, mmu-mir-6948, mmu-mir-7065, mmu-mir-24-1, mmu-mir-5133, mmu-mir-6920, mmu-mir-8094, mmu-mir-12180, mmu-mir-7064, mmu-mir-7034, mmu-mir-6970,
mmu-mir-6979, mmu-mir-6951, mmu-mir-7070, mmu-mir-1893, mmu-mir-7015, mmu-mir-3086, mmu-mir-5123, mmu-mir-6934, mmu-mir-6942, mmu-mir-7081, mmu-mir-12184, mmu-mir-6927, mmu-mir-5619, mmu-mir-6947, mmu-mir-3077, mmu-mir-103-1, mmu-mir-6986, mmu-mir-484, mmu-mir-7085, mmu-mir-6937, mmu-mir-1892, mmu-mir-3108, mmu-mir-6918, mmu-mir-7013, mmu-mir-340,
mmu-mir-1933, mmu-mir-6946, mmu-mir-1291, mmu-mir-7655, mmu-mir-1958, mmu-mir-497b, mmu-mir-7653, mmu-mir-22, mmu-mir-704, mmu-mir-1943, mmu-mir-142a, mmu-mir-7650, mmu-mir-5124a, mmu-mir-324, mmu-mir-7240, mmu-mir-3076, mmu-mir-3084-2, mmu-mir-6953, mmu-mir-8120, mmu-mir-1950, mmu-mir-12186, mmu-mir-101a, mmu-mir-1898, mmu-mir-192, mmu-mir-8115,
mmu-mir-12201, mmu-mir-12191, mmu-mir-5046, mmu-mir-26b, mmu-mir-30d, mmu-mir-186, mmu-mir-378a, mmu-mir-3073a, mmu-mir-5627, mmu-mir-3082, mmu-mir-6901, mmu-mir-1191b, mmu-mir-7675, mmu-mir-7078, mmu-mir-5101, mmu-mir-7687, mmu-mir-761, mmu-mir-7038, mmu-mir-5623, mmu-mir-6897, mmu-mir-1970c, mmu-mir-707, mmu-mir-3083b, mmu-mir-1931, mmu-mir-702,
mmu-mir-568, mmu-mir-7092, mmu-mir-872, mmu-mir-7021, mmu-mir-2139, mmu-mir-7057, mmu-mir-106b, mmu-mir-7048, mmu-mir-6921, mmu-mir-7088, mmu-mir-7017, mmu-mir-7022, mmu-mir-5615-1, mmu-mir-6967-1, mmu-mir-6975, mmu-mir-3058, mmu-let-7b, mmu-mir-6992, mmu-mir-7008, mmu-mir-6993, mmu-mir-8102, mmu-mir-7219, mmu-mir-6963, mmu-mir-6541, mmu-mir-101b,
mmu-mir-25, mmu-mir-802, mmu-mir-8098, mmu-mir-7006, mmu-mir-6931, mmu-mir-130a, mmu-mir-6956, mmu-mir-12197, mmu-mir-6968, mmu-mir-7031, mmu-mir-32, mmu-mir-7118, mmu-mir-1932, mmu-mir-7072, mmu-mir-7212, mmu-mir-6917, mmu-mir-1945, mmu-mir-193a, mmu-mir-219a-1, mmu-mir-1970b, mmu-mir-6936, mmu-mir-7661, mmu-mir-5113, mmu-mir-6912, mmu-mir-7043,
mmu-mir-98, mmu-mir-664, mmu-mir-6913, mmu-mir-1982, mmu-mir-455, mmu-mir-877, mmu-mir-7a-1, mmu-mir-7035, mmu-mir-6933, mmu-mir-107, mmu-mir-8097, mmu-mir-1968, mmu-mir-3091, mmu-mir-574, mmu-mir-3473d, mmu-mir-6955, mmu-mir-6958, mmu-mir-7671

microRNA set: Clock
